negative regulation of leukocyte adhesion to arterial endothelial cell (GO:1904998)
Mus musculus, miEAA, GO Annotations indirect mature

microRNAs (6):
mmu-miR-10a-5p, mmu-miR-10b-5p, mmu-miR-145a-5p, mmu-miR-1a-3p, mmu-miR-7a-5p, mmu-miR-7b-5p
